MP_ABSENT_MARGINAL_ZONE_B_CELLS
Mus musculus, MSigDB 2026.2.Mm, Mammalian Phenotype Ontology

absence of CD23-negative, CD21-positive B cells of the marginal zone of the spleen expressing a B cell receptor usually reactive to bacterial cell wall components or senescent self components such as oxidized-LDL

Exact source: MP:0008183

Members (7):
Dock8, Lta, Ltbr, Nfkbid, Nkx2-3, Tnfrsf13c, Zeb1
